# increased 5-phosphoribosyl diphosphate level

Organism: Schizosaccharomyces pombe
Source: PomBase single-locus phenotype annotations

A cell phenotype observed in the vegetative growth phase of the life cycle in which the amount of 5-phosphoribosyl diphosphate measured in a cell is greater than normal.

Genes whose perturbation gives this phenotype (2):
- apt1 (adenine phosphoribosyltransferase): dap1- (unknown, Not assayed or wild type, Substance quantification) PMID:14008
- hpt1 (xanthine phosphoribosyltransferase): pur1- (unknown, Not assayed or wild type, Substance quantification) PMID:14008

Identifier: FYPO:0001812
Synonyms: increased 5-O-phosphono-alpha-D-ribofuranosyl diphosphate level; increased 5-phosphoribosyl diphosphate level during vegetative growth; increased cellular 5-phosphoribosyl diphosphate level
Parent terms: is a increased level of substance in cell during vegetative growth; is a altered 5-phosphoribosyl diphosphate level
